# GLC82

Organism: Homo sapiens
Source: Harmonizome dataset CCLE Cell Line Gene CNV Profiles
Set type: cell line
Association: gene-cell line associations by copy number variation of gene across cell lines
Measurement: copy number variation by microarray

Lung adenocarcinoma cell line. (BRENDA Tissue and Enzyme Source Ontology, BTO_0004113)

High copy number (713):
DEUP1, LSP1P3, PURPL, RIMOC1, FBXO4, MROH2B, TTC33, PTGER4, LOC100506548, RPL37, SNORD72, PRKAA1, CARD6, VWCE, LOC646719, SLC1A3, NUP155, CPLANE1, NIPBL, TTC23L, RAD1, BRIX1, DNAJC21, GDNF, AGXT2,
DAB2, C9, FYB1, OXCT1, RICTOR, PLCXD3, WDR70, RPL26L1, LOC100268168, ERGIC1, SNORA74B, ATP6V0E1, CREBRF, NEURL1B, RPL31, TBC1D8, TARS1, LOC340113, SLC45A2, AMACR, RXFP3, C1QTNF3, ADAMTS12, OSMR, LOC648987,
LOC153684, HMGCS1, CCL28, LOC100132356, SELENOP, ANXA2R, NIM1K, ZBTB35, CSNK2A3, C7, RAI14, C6, EGFLAM-AS4, MIR3650, EGFLAM, LINC01126, ZFP36L2, PRLR, CAPSL, IL7R, NADK2, UGT3A2, SUB1, NPR3, UGT3A1,
SPEF2, MIR580, SKP2, LMBRD2, CCDC152, GHR, DUSP1, DENND2B, NPAS2, MRPS30, TGFBRAP1, GPR45, C1QTNF3-AMACR, TMEM267, NNT, PAIP1, C5orf34, MIR4299, SMCO4, MED17, ZFR, DROSHA, MIR4279, C5orf22, CDH6,
MTMR12, RANBP3L, ARB2A, THADA, KDM6A, COX7A2L, EPHA6, FGF10, GBA1, HCN1, GALNT18, SNORA1, BKGD, TAF1D, MIR1304, SNORD6, SNORA18, SNORA40, SNORA25, SNORA8, CEP295, SNORA32, SCARNA9, SNORD5, VSTM5,
GBA1LP, HNRNPUL2, HNRNPUL2-BSCL2, LIFR, PACSIN3, ARFGAP2, MTCH2, NR1H3, DDB2, ACP2, PSMC3, SLC39A13, RAPSN, CELF1, MYBPC3, MADD, SPI1, PDZD2, KBTBD4, C1QTNF4, NDUFS3, PTPMT1, FAM180B, LOC340107, CSTPP1,
TTC9C, SRD5A1, MIR4278, TENT4A, LINC01018, UBE2QL1, LINC02145, MED10, CFAP90, FASTKD3, GOLPH3, GLB1L2, LINC01020, ICE1, CDH9, AGBL2, FNBP4, OR4S1, OR4X2, OR4X1, OR4B1, OR4C3, ADCY2, PRDM9, RNU6-16P,
ADAMTS16, NUP160, IRX2-DT, IRX2, NSUN2, LOC442132, MTRR, MIR4458, MIR4458HG, LOC729506, TAS2R1, SNHG18, SNORD123, MIR4636, IRX1, ATPSCKMT, OR4C45, FOLH1, PMCHL1, DKK3, USP47, PTPRJ, HDDC3, FURIN, FES,
MAN2A2, UNC45A, RCCD1, PRC1-AS1, PRC1, SV2B, LINC01019, IRX4, NDUFS6, MRPL36, MIR4277, VPS33B, BLM, TRIM64C, MARCHF6, CCT5, ANKRD33B, ROPN1L, OR4A47, LOC401177, CDH12, DAP, SEMA5A, CMBL, RASSF10,
LINC00958, LOC285692, RTKN2, XAGE5, BASP1-AS1, BASP1, LOC728613, TRIM51G, TRIM49B, EGR2, ADO, SEPTIN7P9, CRTC3, COA6, MIR4637, OTULINL, TARBP1, LINC01354, GUSBP1, BDNF-AS, LIN7C, LGR4, CCDC34, ARID5B, SPANXN5,
OTULIN, ANKH, LOC100130744, IDH2, CDH18, NGRN, DNAH5, XAGE3, MARCHF11, SDHAP3, GDPGP1, CIB1, SEMA4B, TTLL13, SLCO3A1, ZNF622, RETREG1, MYO10, HSD17B7P2, ZNF37A, TRIP13, GABARAPL3, MIR4457, CLPTM1L, SLC36A4,
ZNF710, CDH10, SLC6A3, MUC15, SLC5A12, LRRC14B, CCDC127, PLEKHG4B, LOC100129055, FBXL7, LPCAT1, BBOX1, FIBIN, BRD9, LINC01132, IRF2BP2, LINC00184, LINC00924, LETR1, ZNF774, SDHA, PDCD6, MIR4635, LOC100506688, NKD2,
SLC9A3-OT1, ANO3, MIR4456, AHRR, EXOC3-AS1, EXOC3, SLC9A3, TSPYL2, GPR173, KDM5C, ADGRV1, MIR4634, ARRDC3-AS1, ARRDC3, MSX2, NR0B1, GJD2, DPH6-DT, LOC440040, MIR4510, KATNBL1, FAM174B, MYOM2, SLC6A19, RIBC1,
HSD17B10, SMC1A, IQGAP1, SSX7, SSX8P, IQSEC2, C15orf32, ST8SIA2, LINC00930, MAGEB2, MAGEB4, MAGEB1, MAGEB3, EMC7, PGBD4, ZNF365, LPCAT4, NOP10, NUTM1, EMC4, SLC12A6, SLC6A18, PARG, PARGP1, MIR3942,
TASL, GK, ANP32AP1, ZNF770, AQR, ACTC1, TERT, CEP72, ECRG4, UXS1, ERCC3, MIR4783, CYP27C1, PROC, MAP3K2, IWS1, HS6ST1, MIR98, MIRLET7F2, SENP1, TMEM106C, LRPPRC, TAB3, LINC01121, MIR548AD,
MIR1469, NR2F2, GOLGA8B, GYPC, UGGT1, MYO7B, GPR17, LIMS2, SFT2D3, COL2A1, POU3F3, SLC48A1, LOC728819, NCK2, DYNC2LI1, ABCG5, PLEKHH2, PREPL, PPM1B, SLC3A1, RPAP3, ENDOU, RAPGEF3, SIX3, HDAC7,
SIX2, MAPK8, SPATA8, TRIO, LOC285000, TTLL2, UNC93A, MCTP2, ACOXL, HNRNPA1P33, MRPS9, SAP130, POLR2D, AMMECR1L, WDR33, NPY4R, VDR, SRBD1, LINC01194, BCL2L11, ABCG8, TMEM247, RHOQ, PIGF, ATP6V1E2,
CRIPT, LRRC77P, RGPD3, HUWE1, TSLIG2, PTPRU, ST6GAL2, DEFB115, DEFB116, TIMM23, FTHL17, PANTR1, SOWAHC, ANKRD36, CAMKMT, LOC649352, ZC3H8, ZC3H6, RGPD8, FBLN7, MERTK, TMEM87B, ANAPC1, MECR, LINC01114,
LINC01102, DEFB122, DEFB123, DEFB121, LOC100287010, MIR551B, DEFB124, REM1, LINC00028, SEPTIN10, DDX18, SOCS5, SERPINI1, SULT1C3, EPAS1, GOLIM4, PLGLA, DEFB119, DEFB118, DPH6, LIMS1, PDE3B, PRKCE, SLC20A1, FLJ42351,
SLC5A7, CHCHD5, TTL, POLR1B, DPP10-AS1, INSIG2, FCGR1BP, H2BP1, MCTS2, FAM120C, CTNND2, MIR548O2, HM13-AS1, IL1A, IL1B, IL36B, IL38, IL36A, IL36RN, IL37, IL36G, HM13, CCDC93, SULT1C4, SULT1C2,
FHL2, SULT1C5P, MSMB, NCOA4, MIR3193, ID1, RGMA, CCDC138, RANBP2, EDAR, LOC100507217, TPPP, ZDHHC11, RUMY2, CKAP2L, MIR3175, LINC00842, FAM138B, DUSP15, SH3RF3-AS1, MIR4265, FOXS1, MYLK2, LOC100499194, TFCP2L1,
EGFEM1P, SH3RF3, MIR4267, MARCO, C1QL2, C2orf76, DBI, CNOT11, SNORD89, RNF149, MIR5696, TMEM185B, EPB41L5, LINC01101, INHBB, RALB, EN1, ISL2, COX4I2, ASB9P1, STEAP3, MIR4266, GCC2, EMBP1, TPX2,
BCL2L1, LINC01191, RNU4ATAC, CLASP1, FOXD4L1, CREG2, RFX8, TMEM37, SCTR, WNK3, CHD2, PHF8, TYRO3P, WASH2P, DDX11L2, IL1R1, NRG4, FBXO22-AS1, FBXO22, MIR4782, ACTR3, SLC35F5, CIMAP1C, DNM1P35, MIR4313, ASCL3,
AKIP1, C11orf16, SNORA23, GLI2, PTPN4, TMEM9B, NRIP3, RRAGB, ITIH6, TMEM177, CFAP221, VCF2, MTRNR2L10, PAGE5, USP51, FOXR2, PAGE3, PSD4, RABL2A, NIFK-AS1, TSN, NIFK, SLC67A2, TMEM182, IPO7,
SCUBE2, KRT8P41, MIR5691, TSR2, SLC12A7, WASHC2A, LOC644656, ZNF143, FGD1, DENND5A, CHST10, NMS, IL36R, TMEM266, LRMDA, FRMPD2, IL1R2, MAGED2, SNORA11, PAGE2B, MAGEH1, MIR4536-1, ADM, PDCL3, LYVE1,
ZNF488, MALL, NPHP1, RIC3, ZNG1B, MAP4K4, LMO1, SLC9A2, IL33R, IL18RAP, MIR4772, SLC9A4, MAGEL2, AGAP6, ETFA, MTRNR2L8, MIR4485, RNF141, TUB, NLRP10, EIF3F, OR10A6, OR10A3, WEE1, TMEM41B,
IL1RN, PARVA, PAX8-AS1, ZFAND4, GNL3L, LONRF2, AGAP7P, MICAL2, TRO, ALAS2, PFKFB1, SLC7A14, CSPG4, SNX33, OR13A1, KLF8, IRAG1-AS1, AMPD3, LOC283299, IL18R1, NDN, UBQLN2, LOC100507334, MTLN, ASAH2,
ALOX5, SLC45A3, IMP3, MARCHF8, UBE2Q2, SNUPN, LEMD1-AS1, SLC60A1, MIR135B, LEMD1, CDK18, LOC284578, MIR610, PTPN9, KIF18A, IL1RAPL1, CCN1, APEX2, WASHC2C, PAGE2, CLDN11, MIR3156-1, CTR9, GDF2, EIF4G2,
SNORD97, GDF10, RBP3, IRAG1, ELK4, LOC284581, SLC26A9, C2orf92, PM20D1, RAB29, SLC41A1, NUCKS1

Low copy number (348):
OPA3 ZDHHC21 BAALC-AS1 BAALC VASP FXR1 PRPF40A UBE2A STEEP1 CCDC141 LOC646736 SERPINE2 MRPL44 H3P6 GPR55 LOC151484 LINC00471 PSMD1 HTR2B SPATA3-AS1 B3GNT7 C2orf72 ARMC9 LOC151475 SNORA75
SNORD20 SNORD82 MIR4777 CAB39 ARL4C HJURP MSL3B SPP2 LOC100286922 MIR5702 NEU2 SLC19A3 CCL20 MIR5703 TM4SF20 TEX44 FIBCD1 MIR3151 BAALC-AS2 MIR4686 INS TH ATG16L1 SAG SCARNA5
SCARNA6 USP40 MIR4439 CUL3 ALPP ALPI ECEL1 KCNJ13 CHRND TIGD1 CHRNG MIR5001 EIF4E2 COPS7B PDE6D MIR1471 NPPC PTMA SLC16A14 SCG2 AP1S3 WDFY1 ERCC6L2 NKRF SPATA3
NUCLEOLIN SNORC UGT1A1 GIGYF2 IRS1 SLC19A4P DNAJB3P MFF COL4A3 GRM1 MIR548AA1 MIR548D1 FBXO36 TMEM191C DOCK10 NYAP2 MIR483 IGF2 IGF2-AS INS-IGF2 DGKD LANCL1 LINC00869 PYGB ABHD12
AGFG1 ASCC3 ADGRB3 EFHD1 ECEL1P2 GLS ITM2C SP140 RHBDD1 UGT1A6 UGT1A5 UGT1A10 UGT1A4 UGT1A9 UGT1A8 UGT1A3 UGT1A7 DAW1 FZD6 GBX2 ASB18 PGM5 ADARB1 TNNT3 MIR4298
TNNI2 SYT8 LSP1 ANKRD30BP2 TRIP12 FAR1 SPHKAP ZNF81 ACKR3 COPS8 FAM124B NMUR1 NGEF SP100 DRC11 LOC100287036 CPS1 CPS1-IT1 PITPNC1 MRPL23 UNC5C LINC01107 MVB12B INPP5D VPS13B
PLGRKT PI4KAP2 MAP4 SP110 COL6A3 CCZ1B TNNI3K LOC150935 MIR149 PP14571 RNPEPL1 ASB1 MIR4441 PRLH RAB17 COL4A4 HDLBP RTP5 PDCD1 ATG4B SEPTIN2 THAP4 BOK STK25 ALPG
AGXT MAB21L4 LOC200772 FPGT-TNNI3K PRR21 OR6B2 OR6B3 CAPN10 DUSP28 GPR35 ESPNL HES6 LOC643387 PER2 SCLY LOC151174 FLJ43879 TWIST2 IFT54 DNER RBM44 MIR2467 MIR4269 PRSS56 TRPM8
ANO7 GAL3ST2 D2HGDH NEU4 ENOX1 CCDC196 MRPL23-AS1 MIR675 H19 NDUFA10 COPS9 MIR4786 GPC1 KLHL30 ILKAP MGC16025 CNBD1 DIS3L2 PPP1R7 TRIM22 ING5 DTYMK MTERF4 ASAP1 KIF1A
MIR4440 TMEM163 SH3BP4 SP140L MDGA2 CSMD2 TBC1D3B RAMP1 AQP12B AQP12A OTOS UBE2F ANKMY1 FARP2 CNTNAP5 SLC35D1 UBE2F-SCLY FRMD4B MLPH ZBTB20 PID1 KCNB2 CER1 ROS1 PASK
GRIA4 CADPS MGST3 LOC389705 SLC13A3 BOK-AS1 PLXDC2 MYZAP GCOM1 LRRFIP1 SNED1 H2BC18 TAFA5 UCK2 SLC25A33 SYNPR INSL4 RPL23AP7 RLN2 INSL6 CCND2 MIR101-2 LINC00965 LINC01235 ZNF385B
PLPP6 SHROOM4 DCDC2 BCR MIR569 SLC2A2 MPDZ EIF5A2 CR1 GLIS3-AS1 CDC37L1 RPL22L1 UHRF2 TPD52L3 IL33 MIR4665 RANBP6 MLANA ZNG1A GHSR TMEM212 CD274 RLN1 ECT2 LINC00583
BRD10 NCEH1 TNFSF10 ERMP1 TYRP1 DOK6 PHF21A LRATD2 SPATA6L ARHGAP9 BTBD17 GPR142 INHBE DNAI2 PCAT1 RIC1 POTEM VCF1 COG1 SPANXA2-OT1 MBD6 DCTN2 AGAP1 KIF19 INHBC
PDCD1LG2 MGC16275 RPL38 DDIT3 MARS1 ZNF639 GNB4 MFN1 KCNMB3 PUM3 KCNV2 VLDLR MTNAP1 CPSF4L MIR10B HOXD4 HOXD1 HAGLR HOXD3 VLDLR-AS1 GLI1 FREM1 FAM66B
